Organism: Rattus norvegicus
Source: miEAA, GO Annotations indirect mature

microRNAs (2):
- rno-miR-193b-3p
- rno-miR-30a-5p

microRNA set: myeloid leukocyte differentiation (GO:0002573)
